Regulator: POLR3A (RNA polymerase III subunit A)
Species: Homo sapiens
Database: RegNetwork

Targets (107):
- ACAP1 (ArfGAP with coiled-coil, ankyrin repeat and PH domains 1)
- ACTRT3 (actin related protein T3)
- AGBL5 (AGBL carboxypeptidase 5)
- ALOXE3 (arachidonate epidermal lipoxygenase 3)
- ANG (angiogenin)
- APH1A (aph-1A gamma-secretase subunit)
- B4GAT1 (beta-1,4-glucuronyltransferase 1)
- BCL2 (BCL2 apoptosis regulator)
- BORCS6 (BLOC-1 related complex subunit 6)
- BRMS1 (BRMS1 transcriptional repressor and anoikis regulator)
- CARD6 (caspase recruitment domain family member 6)
- CCDC107 (coiled-coil domain containing 107)
- CCDC136 (coiled-coil domain containing 136)
- CD79A (CD79a molecule)
- CD79B (CD79b molecule)
- CEACAM1 (CEA cell adhesion molecule 1)
- CFAP418 (cilia and flagella associated protein 418)
- CGB2 (chorionic gonadotropin subunit beta 2)
- CLEC17A (C-type lectin domain containing 17A)
- CNN2 (calponin 2)
- CTSS (cathepsin S)
- DPP9 (dipeptidyl peptidase 9)
- DUSP13B (dual specificity phosphatase 13B)
- EBI3 (Epstein-Barr virus induced 3)
- ESPNP (espin pseudogene)
- FBXO31 (F-box protein 31)
- FMC1 (formation of mitochondrial complex V assembly factor 1)
- FNBP4 (formin binding protein 4)
- GPRC5C (G protein-coupled receptor class C group 5 member C)
- GSTA4 (glutathione S-transferase alpha 4)
- H2AC17 (H2A clustered histone 17)
- H2BC17 (H2B clustered histone 17)
- H4C8 (H4 clustered histone 8)
- HCG11 (HLA complex group 11)
- HES7 (hes family bHLH transcription factor 7)
- HMGN4 (high mobility group nucleosomal binding domain 4)
- HNRNPR (heterogeneous nuclear ribonucleoprotein R)
- HSPA6 (heat shock protein family A (Hsp70) member 6)
- HVCN1 (hydrogen voltage gated channel 1)
- IL40 (interleukin 40)
- ILF2 (interleukin enhancer binding factor 2)
- IMP4 (IMP U3 small nucleolar ribonucleoprotein 4)
- KDM5B (lysine demethylase 5B)
- KNL1 (kinetochore scaffold 1)
- LASP1 (LIM and SH3 protein 1)
- LINC00324 (long independently transcribed non-coding RNA 324)
- LINC01623 (long independently transcribed non-coding RNA 1623)
- LOC100270746
- LTA4H (leukotriene A4 hydrolase)
- LY86 (lymphocyte antigen 86)
- MCRIP2 (MAPK regulated corepressor interacting protein 2)
- MDM4 (MDM4 regulator of p53)
- MED16 (mediator complex subunit 16)
- METTL26 (methyltransferase like 26)
- MPZL1 (myelin protein zero like 1)
- MYNN (myoneurin)
- NDUFS7 (NADH:ubiquinone oxidoreductase core subunit S7)
- NOP53 (NOP53 ribosome biogenesis factor)
- NOTCH3 (notch receptor 3)
- NPR1 (natriuretic peptide receptor 1)
- OPN1SW (opsin 1, short wave sensitive)
- OR2B2 (olfactory receptor family 2 subfamily B member 2)
- PCYOX1 (prenylcysteine oxidase 1)
- PIK3R5 (phosphoinositide-3-kinase regulatory subunit 5)
- PKP2 (plakophilin 2)
- PLEKHG2 (pleckstrin homology and RhoGEF domain containing G2)
- PLXDC1 (plexin domain containing 1)
- POLG (DNA polymerase gamma, catalytic subunit)
- POLR3E (RNA polymerase III subunit E)
- PPP6R3 (protein phosphatase 6 regulatory subunit 3)
- PRKACA (protein kinase cAMP-activated catalytic subunit alpha)
- PRMT5 (protein arginine methyltransferase 5)
- PSMA3 (proteasome 20S subunit alpha 3)
- PSMB3 (proteasome 20S subunit beta 3)
- PTPN7 (protein tyrosine phosphatase non-receptor type 7)
- PTPRC (protein tyrosine phosphatase receptor type C)
- RAB11A (RAB11A, member RAS oncogene family)
- RGS1 (regulator of G protein signaling 1)
- RGS13 (regulator of G protein signaling 13)
- RMRP (RNA component of mitochondrial RNA processing endoribonuclease)
- RNASE4 (ribonuclease A family member 4)
- RNU6ATAC (RNA, U6atac small nuclear)
- ROCK1P1 (Rho associated coiled-coil containing protein kinase 1 pseudogene 1)
- RPS29 (ribosomal protein S29)
- RS1 (retinoschisin 1)
- SACM1L (SAC1 like phosphatidylinositide phosphatase)
- SCAND3 (SCAN domain containing 3)
- SHF (Src homology 2 domain containing F)
- SIT1 (signaling threshold regulating transmembrane adaptor 1)
- SLC13A3 (solute carrier family 13 member 3)
- SLC27A4 (solute carrier family 27 member 4)
- SMARCC2 (SWI/SNF related BAF chromatin remodeling complex subunit C2)
- SNAR-G2 (small NF90 (ILF3) associated RNA G2)
- SPI1 (Spi-1 proto-oncogene)
- TERC (telomerase RNA component)
- TIA1 (TIA1 cytotoxic granule associated RNA binding protein)
- TMEM259 (transmembrane protein 259)
- TRIM41 (tripartite motif containing 41)
- TRIM7 (tripartite motif containing 7)
- UBC (ubiquitin C)
- USP20 (ubiquitin specific peptidase 20)
- VN1R10P (vomeronasal 1 receptor 10, pseudogene)
- VTRNA1-1 (vault RNA 1-1)
- VTRNA1-2 (vault RNA 1-2)
- VTRNA1-3 (vault RNA 1-3)
- WBP4 (WW domain binding protein 4)
- ZNF184 (zinc finger protein 184)
